Organism: Homo sapiens
Source: Harmonizome dataset DISEASES Text-mining Gene-Disease Association Evidence Scores 2025
Set type: disease
Association: gene-disease associations from automated text-mining of biomedical literature
Measurement: association by text-mining

Genes (436):
PRICKLE4, PRICKLE3, PRICKLE2, PRICKLE1, KIF21A, VANGL2, PHOX2A, PTPRU, VANGL1, ANKRD6, CHN1, CELSR1, DVL1, TUBB3, ROBO3, CDH17, INVS, PMM2, CELSR3, DVL2, FRMD7, SCRIB, DAAM1, SALL4, FZD6,
PAX6, WNT11, MAFB, FZD3, PCDH11X, ZC4H2, TSPAN10, TUBB2B, MOG, CELSR2, DVL3, WDPCP, CHD7, SMAD9, COL25A1, FZD9, PARD3, TRIM8, MUSK, GPR143, CTNNB1, PITX2, TSPAN12, FZD4, FZD7,
DCHS1, FZD2, MGST2, RHOA, WNT5A, CYLC1, KCNV2, OTX2, CKM, MECP2, PTK7, CLVS1, MYH14, LGALS4, PHOX2B, CKMT2, CKMT1B, CKB, FOXE3, IGF1, EFNB1, AHI1, HOXB1, ZNF408, RS1,
HESX1, CEP290, FZD1, PATJ, ABCA4, FOXC1, XYLT1, SNRPN, FGFR2, OSCAR, NR2E3, UNC80, POLG, FAM50A, OPA3, POMC, CDC42, FAT4, RPE65, KERA, RYK, TUBA1A, SHH, MKRN3, PDE6G,
MAGEL2, FAM25C, FMR1, OCA2, RPGRIP1, LCA5L, CACNA1A, NF1, TMEM11, CACNA1F, WNT9B, CRYBA1, NDP, ALG6, BBS1, CRP, LRP5, GET1, GUCY2D, CPLANE1, NPHP1, FBN1, CACNA1E, PAX2, TRPM1,
RAB11A, RDH12, POMGNT1, CC2D2A, MAF, SIX3, ANTXRL, FGFR3, ESX1, NYX, TMEM67, RPGRIP1L, PRSS56, COL9A1, MYH13, COL2A1, OFD1, AIPL1, WNT4, CHN2, UNC79, ECEL1, SURF1, SATL1, RAB5A,
MYOD1, PTRH2, INS, PITX3, HPS3, ALG2, GDF6, OPHN1, MPI, PIGK, IQSEC2, SLC38A8, AJM1, PIGL, CRYBB2, UBE3A, POMT2, BEST1, ASXL3, GJA3, POMGNT2, TSHR, ALG12, TSEN54, CDH1,
PAX7, NAA10, WNT1, KMT2D, SPG7, SERINC4, PIGT, B3GAT3, TCTN2, CRX, TUBB4A, KLHL11, DNAH8, FAM25A, SIL1, RPGR, HPS6, FAT2, EVC2, ADGRG1, TMEM126A, COL11A1, COX20, GFAP, TMEM237,
LRIT3, MBP, ZIC2, FA2H, FZD5, NPLOC4, BBS2, BTD, PRDM5, CP, PLXND1, FKTN, ALMS1, ALB, ADAR, AXIN1, MYH3, KIF11, ABCB10, NT5C3A, AGAP9, NR2F1, REV3L, VSX2, CRYBB3,
EPHA1, FGF8, CRYBB1, LRP4, HPS5, CDKL5, WNT3, CNGB3, FJX1, BLOC1S3, NKD1, CNGA3, TG, B3GLCT, NIPBL, ADAMTS10, ADAMTSL2, ARL13B, NKD2, ACE, WNT7A, GJA8, SOX2, SLC35C1, HOXA1,
TCF4, POMT1, NALCN, TUBB6, TMEM216, ARHGAP1, FOXG1, ELP4, B4GALT7, TYR, ACTG1, VPS13B, GAPDH, PDE6C, GNRH1, DTNBP1, TSEN2, WNT3A, SYT1, GLRA1, FLNA, PDSS1, PRR12, ALG11, SALL1,
CABP4, STARD13, GMPPA, SLC36A2, ARL16, TUBA8, GDF3, BBS4, MYF5, AP1AR, IFNB1, WT1, SOX3, CHRD, FGFR1, FGF3, WNT2, FAM241A, PEX16, DLG1, ADAMTSL4, NDN, PTCH1, TES, AHDC1,
ZGRF1, WDR62, STRA6, GNAT2, SPATA7, CRYGD, KIF7, PURA, COL11A2, MRTFA, PNMA2, GDNF, SRD5A3, TTI2, CENPVL1, BMP4, CRYAA, F2, RASA1, NAXE, DPAGT1, PRL, TFAP2A, EPHA4, GLRA2,
SLC36A3, NRXN1, IFT172, TPO, ALG3, PDE6H, RERE, ISL1, IL6, GTF2IRD1, SGSH, FGF10, PKIA, FZD8, MYOG, GABRB3, GPR179, NF2, TENM3, KAT6B, JUN, F3, PLP1, SLC6A8, INTU,
PLA2G6, FBN2, DAAM2, CRYBA4, PCDHGC4, NPHP4, FGF4, CDS1, SYP, PIGQ, AKT1, MYH1, CRB1, CREBBP, IQCB1, WFS1, EXOC6, PAX3, ADA2, RAB8A, SMG9, BFSP2, BRAT1, B3GALNT2, WDR37,
SLC9A6, WDR73, EBP, KIAA0586, FOXC2, ALDH1A3, MFSD8, SCN2A, ARHGEF11, DAG1, AFP, TCTN3, COQ8A, NGLY1, NECAP1, B3GALT6, ACTB, CHAMP1, DNM2, FGF7, TBL1X, MBD3L5, HNF4A, PXDN, TMEM231,
ALX4, PPIAP39, PHF21A, MED12, PANK2, ASPM, SYNGAP1, MPLKIP, NR2F2, GDI1, NEUROG2, BDNF, DMD, TGFB1, NRL, HPS4, TTLL5, ATP1A3, FGF6, FGF9, GLI2, CHST14, SDCCAG8, KDM6A, SIM1,
PEX26, TBX1, TTLL10, FGF17, JAG1, RAB2A, MBD3L4, GSK3B, CRYGS, TMEM64, PRAMEF25

Gene set: Strabismus
